microRNA set: AC068499.6
Species: Homo sapiens
Database: miEAA, NPInter mature

microRNAs (1):
- hsa-miR-106a-3p
